Gene list: GOCC_SCF_UBIQUITIN_LIGASE_COMPLEX
Species: Mus musculus
Database: MSigDB 2026.2.Mm, GO cellular component
Description: SCF ubiquitin ligase complex
Exact source: GO:0019005

Members (70):
Amn1, Arih1, Btrc, Cacybp, Ccnf, Cks1b, Cks2, Cul1, Cul2, Cul5, Dmac2, Fbh1, Fbxl12, Fbxl13, Fbxl14, Fbxl15, Fbxl16, Fbxl17, Fbxl19, Fbxl2, Fbxl20, Fbxl21, Fbxl22, Fbxl3, Fbxl4,
Fbxl5, Fbxl6, Fbxl7, Fbxl8, Fbxl9, Fbxo11, Fbxo15, Fbxo17, Fbxo2, Fbxo22, Fbxo24, Fbxo25, Fbxo27, Fbxo3, Fbxo31, Fbxo32, Fbxo39, Fbxo4, Fbxo42, Fbxo44, Fbxo45, Fbxo46, Fbxo48, Fbxo6, Fbxo7,
Fbxo9, Fbxw11, Fbxw4, Fbxw5, Fbxw7, Fbxw8, Kdm2b, Nccrp1, Pnkp, Rbx1, Siah1a, Skp1, Skp2, Spsb1, Spsb2, Spsb3, Spsb4, Tmem183a, Trim21, Usp47
